microRNA set: rno00190 Oxidative phosphorylation
Species: Rattus norvegicus
Database: miEAA, miRWalk Pathways mature

microRNAs (1):
rno-miR-338-3p
